Organism: Homo sapiens
Source: miEAA, miRTarBase mature

microRNAs (55):
hsa-let-7b-5p hsa-miR-124-3p hsa-miR-125a-3p hsa-miR-1271-5p hsa-miR-182-5p hsa-miR-1827 hsa-miR-185-3p hsa-miR-199a-3p hsa-miR-199b-3p hsa-miR-222-5p hsa-miR-223-3p hsa-miR-3129-5p hsa-miR-3184-5p hsa-miR-320a-3p hsa-miR-324-5p hsa-miR-34a-5p hsa-miR-34c-5p hsa-miR-361-3p hsa-miR-374a-5p hsa-miR-3919 hsa-miR-3925-5p hsa-miR-423-5p hsa-miR-4271 hsa-miR-4311 hsa-miR-4492
hsa-miR-4498 hsa-miR-449a hsa-miR-449b-5p hsa-miR-455-3p hsa-miR-4649-3p hsa-miR-4697-3p hsa-miR-4717-3p hsa-miR-4725-3p hsa-miR-484 hsa-miR-5001-5p hsa-miR-548au-3p hsa-miR-552-3p hsa-miR-5589-3p hsa-miR-584-3p hsa-miR-585-5p hsa-miR-6085 hsa-miR-6500-3p hsa-miR-665 hsa-miR-6758-5p hsa-miR-6780b-5p hsa-miR-6813-5p hsa-miR-6856-5p hsa-miR-6868-5p hsa-miR-7150 hsa-miR-7160-5p
hsa-miR-762 hsa-miR-9-5p hsa-miR-936 hsa-miR-96-5p hsa-miR-98-5p

microRNA set: SYNGR2
